Disease: methylmalonic aciduria and homocystinuria type cblD
Species: Caenorhabditis elegans
Database: Alliance of Genome Resources disease annotations
Description: A methylmalonic aciduria that is characterized by combined homocystinuria and methylmalonic aciduria and deficiency of MCM and MS activities.
Identifier: DOID:0050716
Synonyms: cobalamin D deficiency; MAHCD; methylmalonic acidemia and homocystinuria, CblD type; METHYLMALONIC ACIDEMIA, cblH TYPE, formerly; METHYLMALONIC ACIDEMIA WITH HOMOCYSTINURIA CBLD; METHYLMALONIC ACIDURIA, cblH TYPE, formerly
Parent terms: is a Methylmalonic Aciduria and Homocystinuria
Evidence codes: IEA electronic annotation

Associated genes (1):
- mmad-1 (Methylmalonic aciduria and homocystinuria type D homolog, mitochondrial): implicated via orthology, IEA based on MMADHC (Hsa)
